# blood coagulation

Organism: Mus musculus
Source: Gene Ontology annotations
Aspect: biological process
Evidence codes: IBA biological aspect of ancestor; IDA direct assay; IEA electronic annotation; IMP mutant phenotype; ISO sequence orthology; ISS sequence or structural similarity; NAS non-traceable author statement; TAS traceable author statement

The sequential process in which the multiple coagulation factors of the blood interact, ultimately resulting in the formation of an insoluble fibrin clot; it may be divided into three stages: stage 1, the formation of intrinsic and extrinsic prothrombin converting principle; stage 2, the formation of thrombin; stage 3, the formation of stable fibrin polymers.

Genes annotated directly (43):
- Ano6 (anoctamin 6): involved in, IMP PMID:23021219
- Ap3b1 (adaptor-related protein complex 3, beta 1 subunit): acts upstream of or within, IMP PMID:6696991
- Bloc1s3 (biogenesis of lysosomal organelles complex-1, subunit 3): acts upstream of or within, IMP PMID:15265785
- Bloc1s6 (biogenesis of lysosomal organelles complex-1, subunit 6, pallidin): acts upstream of or within, IMP PMID:6696991
- Comp (cartilage oligomeric matrix protein): acts upstream of or within, IMP PMID:26045608
- Dtnbp1 (dystrobrevin binding protein 1): acts upstream of or within, IMP PMID:1936982
- F11 (coagulation factor XI): involved in, IEA; ISO
- F12 (coagulation factor XII (Hageman factor)): acts upstream of or within, IMP PMID:15351846 | involved in, IBA
- F13a1 (coagulation factor XIII, A1 subunit): acts upstream of or within, IMP PMID:12529747 | involved in, TAS (occurs in plasma) PMID:18224415
- F13b (coagulation factor XIII, beta subunit): involved in, IMP PMID:18224415; IBA; IEA
- F3 (coagulation factor III, tissue factor): acts upstream of or within, TAS PMID:11511099 | involved in, IEA; ISO
- F5 (coagulation factor V): acts upstream of or within, IDA PMID:12816857; IDA PMID:12855561; IMP PMID:8900278 | involved in, IBA
- F7 (coagulation factor VII): acts upstream of or within, IMP PMID:9384381 | involved in, IEA; IBA; ISO
- F9 (coagulation factor IX): acts upstream of or within, IMP PMID:15178576 | involved in, IEA; ISS; IBA; ISO
- Fga (fibrinogen alpha chain): acts upstream of or within, IMP PMID:10930441 | involved in, IEA
- Gas6 (growth arrest specific 6): acts upstream of or within, IMP PMID:15184064
- Gp1ba (glycoprotein 1b, alpha polypeptide): acts upstream of or within, IMP PMID:20650879; IMP PMID:21037087; ISO | involved in, IDA PMID:18187573; IEA
- Gp1bb (glycoprotein Ib, beta polypeptide): involved in, IDA PMID:18187573; IEA
- Gp5 (glycoprotein 5 platelet): involved in, IDA PMID:18187573
- Gp9 (glycoprotein 9 platelet): involved in, IDA PMID:18187573
- Hgfac (hepatocyte growth factor activator): involved in, IBA
- Hnf4a (hepatic nuclear factor 4, alpha): acts upstream of positive effect, ISO | involved in, ISO
- Hps1 (HPS1, biogenesis of lysosomal organelles complex 3 subunit 1): acts upstream of or within, IMP PMID:6696991
- Hps4 (HPS4, biogenesis of lysosomal organelles complex 3 subunit 2): acts upstream of or within, IMP PMID:6696991
- Hps5 (HPS5, biogenesis of lysosomal organelles complex 2 subunit 2): acts upstream of or within, IMP PMID:6696991
- Hps6 (HPS6, biogenesis of lysosomal organelles complex 2 subunit 3): acts upstream of or within, IMP PMID:6696991
- Lilrb4a (leukocyte immunoglobulin-like receptor, subfamily B, member 4A): acts upstream of or within, IMP PMID:14557414
- Lnpk (lunapark, ER junction formation factor): acts upstream of or within, IMP PMID:8835524
- Lyst (lysosomal trafficking regulator): acts upstream of or within, IMP PMID:6696991
- Mpig6b (megakaryocyte and platelet inhibitory receptor G6b): acts upstream of or within, IMP PMID:23112346 | involved in, IBA
- Nbeal2 (neurobeachin-like 2): acts upstream of or within, IMP PMID:23863626
- Papss2 (3'-phosphoadenosine 5'-phosphosulfate synthase 2): acts upstream of or within, IMP PMID:8835524
- Plg (plasminogen): involved in, ISS; ISO
- Proz (protein Z, vitamin K-dependent plasma glycoprotein): acts upstream of or within, IDA PMID:10829076; IMP PMID:10829076 | involved in, IEA; IBA
- Ptprj (protein tyrosine phosphatase receptor type J): involved in, IMP PMID:19246339
- Rab27a (RAB27A, member RAS oncogene family): acts upstream of or within, IMP PMID:10859366
- Serpine2 (serine (or cysteine) peptidase inhibitor, clade E, member 2): acts upstream of or within, IMP PMID:19855083
- Shh (sonic hedgehog signaling molecule): acts upstream of or within, IMP PMID:8835524
- Slc4a1 (solute carrier family 4 (anion exchanger), member 1): acts upstream of or within, IMP PMID:9716609
- Thbd (thrombomodulin): acts upstream of or within, TAS PMID:7846065 | involved in, IEA
- Tspan32 (tetraspanin 32): acts upstream of or within, IMP PMID:16720835
- Vkorc1 (vitamin K epoxide reductase complex, subunit 1): involved in, IMP PMID:19492146; IBA; IEA; ISO
- Vwf (Von Willebrand factor): acts upstream of or within, IMP PMID:17380206; IMP PMID:21037087; IMP PMID:9689113 | involved in, ISS; IBA; ISO

Genes annotated directly: involved in, IEA (27):
- Cfhr2 (complement factor H-related 2)
- Angptl1 (angiopoietin-like 1)
- Angptl6 (angiopoietin-like 6)
- P2ry12 (purinergic receptor P2Y, G-protein coupled 12)
- Angpt2 (angiopoietin 2)
- F2rl3 (F2R like thrombin or trypsin receptor 3)
- Cfh (complement component factor h)
- Angptl7 (angiopoietin-like 7)
- Mmrn1 (multimerin 1)
- Fgl2 (fibrinogen-like protein 2)
- F2rl1 (F2R like trypsin receptor 1)
- Cfhr1 (complement factor H-related 1)
- Angptl2 (angiopoietin-like 2)
- Fgg (fibrinogen gamma chain)
- F2rl2 (coagulation factor II thrombin receptor like 2)
- F2r (coagulation factor II thrombin receptor)
- Cfhr4 (complement factor H-related 4)
- Angpt4 (angiopoietin 4)
- Fgl1 (fibrinogen-like protein 1)
- Proc (protein C)
- Serpina10 (serine (or cysteine) peptidase inhibitor, clade A (alpha-1 antiproteinase, antitrypsin), member 10)
- F2 (coagulation factor II)
- F10 (coagulation factor X)
- Fgb (fibrinogen beta chain)
- Serpind1 (serine (or cysteine) peptidase inhibitor, clade D, member 1)
- Angpt1 (angiopoietin 1)
- Angptl4 (angiopoietin-like 4)

Complexes and other annotated entities (2):
- Coagulation factor VIIa - tissue factor complex: involved in, NAS PMID:18640965
- Glycoprotein Ib-IX-V complex: involved in, IDA PMID:18187573

Further genes annotated to more specific terms (56):
- Pear1 (platelet endothelial aggregation receptor 1)
- Gna13 (guanine nucleotide binding protein, alpha 13)
- Flna (filamin, alpha)
- Pdia4 (protein disulfide isomerase associated 4)
- Fermt3 (fermitin family member 3)
- P2rx1 (purinergic receptor P2X, ligand-gated ion channel, 1)
- Ctsg (cathepsin G)
- Slc7a11 (solute carrier family 7 (cationic amino acid transporter, y+ system), member 11)
- Pdgfra (platelet derived growth factor receptor, alpha polypeptide)
- Pip5k1c (phosphatidylinositol-4-phosphate 5-kinase, type 1 gamma)
- Rap2b (RAP2B, member of RAS oncogene family)
- Hrg (histidine-rich glycoprotein)
- Gla (galactosidase, alpha)
- Mertk (MER proto-oncogene tyrosine kinase)
- Thbs1 (thrombospondin 1)
- Ppia (peptidylprolyl isomerase A)
- Entpd1 (ectonucleoside triphosphate diphosphohydrolase 1)
- Pdia6 (protein disulfide isomerase associated 6)
- Ptpn6 (protein tyrosine phosphatase, non-receptor type 6)
- Bloc1s4 (biogenesis of lysosomal organelles complex-1, subunit 4, cappuccino)
- Wnt3a (WNT family member 3A)
- Tspan9 (tetraspanin 9)
- Pdia2 (protein disulfide isomerase associated 2)
- Adra2b (adrenergic receptor, alpha 2b)
- Itpr3 (inositol 1,4,5-triphosphate receptor 3)
- Plek (pleckstrin)
- Gata1 (GATA binding protein 1)
- Pdia3 (protein disulfide isomerase associated 3)
- Entpd2 (ectonucleoside triphosphate diphosphohydrolase 2)
- Fbln1 (fibulin 1)
- Tubb1 (tubulin, beta 1 class VI)
- Rasa3 (RAS p21 protein activator 3)
- C1galt1c1 (C1GALT1-specific chaperone 1)
- Srf (serum response factor)
- Klkb1 (kallikrein B, plasma 1)
- Pf4 (platelet factor 4)
- Treml1 (triggering receptor expressed on myeloid cells-like 1)
- Stxbp3 (syntaxin binding protein 3)
- Cd40lg (CD40 ligand)
- Tyro3 (TYRO3 protein tyrosine kinase 3)
- Gnas (GNAS complex locus)
- Adra2c (adrenergic receptor, alpha 2c)
- Ubash3b (ubiquitin associated and SH3 domain containing, B)
- Evl (Ena-vasodilator stimulated phosphoprotein)
- Itgb3 (integrin beta 3)
- Adra2a (adrenergic receptor, alpha 2a)
- Fn1 (fibronectin 1)
- Pik3cb (phosphatidylinositol-4,5-bisphosphate 3-kinase catalytic subunit beta)
- P2ry1 (purinergic receptor P2Y, G-protein coupled 1)
- Apoh (apolipoprotein H)
- Gp6 (glycoprotein 6 platelet)
- Axl (AXL receptor tyrosine kinase)
- Fzd6 (frizzled class receptor 6)
- Slc6a4 (solute carrier family 6 (neurotransmitter transporter, serotonin), member 4)
- F8 (coagulation factor VIII)
- Stxbp1 (syntaxin binding protein 1)

Identifier: GO:0007596
Synonyms: blood clotting
Parent terms: is a hemostasis; is a coagulation; part of wound healing
Child terms with annotated genes: platelet activation (62); blood coagulation, fibrin clot formation (21)
